Organism: Homo sapiens
Source: Harmonizome dataset Pathway Commons Protein-Protein Interactions
Set type: interacting protein
Association: protein-protein associations from low-throughput or high-throughput protein-protein interaction data
Measurement: association by data aggregation

Genes (9):
- ELAVL1 (ELAV like RNA binding protein 1)
- UBE2D1 (ubiquitin conjugating enzyme E2 D1)
- CDC34 (cell division cycle 34, ubiquitin conjugating enzyme)
- GOPC (golgi associated PDZ and coiled-coil motif containing)
- CFTR (CF transmembrane conductance regulator)
- UBE2H (ubiquitin conjugating enzyme E2 H)
- STX6 (syntaxin 6)
- ADRB2 (adrenoceptor beta 2)
- DLG1 (discs large MAGUK scaffold protein 1)

Gene set: MARCH2
membrane-associated ring finger (C3HC4) 2, E3 ubiquitin protein ligase. MARCH2 is a member of the MARCH family of membrane-bound E3 ubiquitin ligases (EC 6.3.2.19). MARCH enzymes add ubiquitin (see MIM 191339) to target lysines in substrate proteins, thereby signaling their vesicular transport between membrane compartments. MARCH2 reduces surface accumulation of several glycoproteins and appears to regulate early endosome-to-trans-Golgi network (TGN) trafficking (Bartee et al., 2004 [PubMed 14722266]; Nakamura et al., 2005 [PubMed 15689499]).[supplied by OMIM, Mar 2010] (NCBI Entrez Gene Database, 51257)
Link: http://www.ncbi.nlm.nih.gov/gene/51257
